negative regulation of endocytosis
Homo sapiens, Harmonizome dataset GO Biological Process Annotations 2023

Any process that stops, prevents, or reduces the frequency, rate or extent of endocytosis. (Gene Ontology, GO_0045806)

Link: http://amigo.geneontology.org/amigo/term/GO_0045806
Set type: biological process
Association: gene-biological process associations from curated gene annotations
Measurement: association by literature curation

Genes (34):
ABCA7 ADIPOQ APOC1 APOC2 APOC3 ARF6 CAV1 DYSF EPHA3 FCGR2B LGALS3 LILRB1 LRSAM1 MCTP1 MTMR2 NR1H2 NR1H3 PACSIN3 PICALM PIP4P2 PLSCR1 PRKD1 PROM2 PRTN3 RAC1
RACK1 RUBCN SCAMP5 SIRPA SNX3 SNX33 SYT11 TLR2 UNC119
